phosphorelay sensor kinase activity
Candida albicans SC5314, Gene Ontology annotations

Catalysis of the phosphorylation of a histidine residue in response to detection of an extracellular signal such as a chemical ligand or change in environment, to initiate a change in cell state or activity. The two-component sensor is a histidine kinase that autophosphorylates a histidine residue in its active site. The phosphate is then transferred to an aspartate residue in a downstream response regulator, to trigger a response.

Identifier: GO:0000155
Parent terms: is a protein histidine kinase activity; is a molecular sensor activity
Aspect: molecular function
Evidence codes: IBA biological aspect of ancestor; IEA electronic annotation; ISS sequence or structural similarity

Genes annotated directly (3):
- NIK1 (Nik1p): enables, IEA; ISS PMID:9618540
- SLN1 (Sln1p): enables, IEA; IBA
- CHK1 (Chk1p): enables, IEA; ISS PMID:10411270; ISS PMID:9639313; IBA
